GeneRIF Biological Term Annotations
Organism: Homo sapiens
Source: Harmonizome
Statements describing functions of genes distilled from biomedical publications

## saccharin
A 1,2-benzisothiazole having a keto-group at the 3-position and two oxo substituents at the 1-position. It is used as an artificial sweetening agent. (Chemical Entities of Biological Interest Ontology, CHEBI_32111)
Genes: TAS2R31, TAS2R38, TAS2R43

## diverticulosis
Genes: FGF2, SDC1, TNF

## mir75p
Genes: MIR7-1, MIR7-2, MIR7-3, NEWENTRY, PSME3, RAF1

## s1s2
Genes: APOC3, HCN4, KCNQ2

## ppa
Genes: APOE, EDNRA, GRN

## propionic
Genes: CYP2C19, MMUT, PCCA, PCCB

## p50p66
Genes: POLD2, POLD3

## ticagrelor
Genes: CYP2C19, P2RY12

## c18
Genes: AKR1D1, CYP11B2, HDAC1, MIR574

## p3221
Genes: CHID1, CRADD, PDE12, RPL10

## mirna212
Genes: MIR212, TJP1

## regucalcin
Genes: CTNNB1, MAPT, RGN

## macaques
Genes: CYP1A1, FCAMR, IL15, IL7, SLC6A3, YBX1

## cvt
Genes: CPB2, F12, MTHFR

## nonerosive
Genes: CALCA, TAC1, TNFRSF11B, TNFSF11, TRPV1

## l22
Genes: LETMD1, RPL22

## merozoite
A protozoan cell that arises from the schizogony of a parent sporozoan and may enter either the asexual or sexual phase of the life cycle. (BRENDA Tissue and Enzyme Source Ontology, BTO_0002272)
Genes: CR1, FCGR2A, HLA-DRB1

## caax
Genes: KRAS, PPP1R16B, RAP1GDS1, RCE1, USP17L9P

## distensibility
Genes: ACE2, AGT, EDN1, EDNRA, PTX3, TNF

## metacarpal
Genes: FGF16, TSHR

## saks1
Genes: UBXN1, VCP

## seg1
Genes: MTOR, UBE2C

## drb34
Genes: HLA-DRB1, HLA-DRB3

## sapho
Genes: MDM2, PTPN22, TP53

## dyspnea
Difficult or labored breathing. (Human Phenotype Ontology, HP_0002094)
Genes: AVP, GDF15, IL33R, KCNA1, NPPA, NPPB

## hypodiploid
Genes: CEACAM6, CRLF2

## p41212
Genes: GARS1, PDCD10, PDP1, STK26

## phe91
Genes: HLA-DRA, HLA-DRB1, MBP

## incisors
Genes: EDA, EDAR, MSX1, WNT10A

## neurocytoma
Genes: DAPK1, NDRG1

